# haemophilus

Organism: Homo sapiens
Source: Harmonizome dataset GeneRIF Biological Term Annotations
Set type: biological term
Association: gene-biological term associations from literature-supported statements describing functions of genes
Measurement: association by literature curation

Genes (22):
- EGFR (epidermal growth factor receptor)
- H2AX (H2A.X variant histone)
- TLR7 (toll like receptor 7)
- MUC2 (mucin 2, oligomeric mucus/gel-forming)
- ITGB1 (integrin subunit beta 1)
- IGHD (immunoglobulin heavy constant delta)
- NFKB1 (nuclear factor kappa B subunit 1)
- IL10 (interleukin 10)
- DEFB4A (defensin beta 4A)
- ICAM1 (intercellular adhesion molecule 1)
- VTN (vitronectin)
- TNF (tumor necrosis factor)
- PTGS2 (prostaglandin-endoperoxide synthase 2)
- MAPK14 (mitogen-activated protein kinase 14)
- MAPK1 (mitogen-activated protein kinase 1)
- TIRAP (TIR domain containing adaptor protein)
- TLR2 (toll like receptor 2)
- CSK (C-terminal Src kinase)
- CXCL8 (C-X-C motif chemokine ligand 8)
- ITGA5 (integrin subunit alpha 5)
- BAMBI (BMP and activin membrane bound inhibitor)
- RAC1 (Rac family small GTPase 1)
